microRNA set: mRNA cleavage and polyadenylation specificity factor complex (GO:0005847)
Species: Mus musculus
Database: miEAA, GO Annotations indirect mature

microRNAs (9):
mmu-miR-425-5p mmu-miR-292a-5p mmu-miR-155-5p mmu-miR-574-3p mmu-miR-149-5p mmu-miR-24-3p mmu-miR-290a-5p mmu-miR-26a-5p mmu-miR-297a-5p
